Set: gait complex
Species: Homo sapiens
Database: Harmonizome dataset COMPARTMENTS Text-mining Protein Localization Evidence Scores
Description: A protein complex which mediates interferon-gamma-induced transcript-selective translation inhibition in inflammation processes. The complex binds to stem loop-containing GAIT elements in the 3'-UTR of diverse inflammatory mRNAs and suppresses their translation by blocking the recruitment of the 43S ribosomal complex to m7G cap-bound eIF4G. In humans it includes RPL13A, EPRS, SYNCRIP and GAPDH; mouse complexes lack SYNCRIP. (Gene Ontology, GO_0097452)
Set type: cellular component
Association: protein-cellular component associations from automated text-mining of biomedical literature
Measurement: association by text-mining

Genes (19):
EPRS1, MRPL13, RPL13A, SYNCRIP, HNRNPL, CP, GAPDH, VEGFA, CDK5R1, DAPK3, DAPK1, DAP, ILF3, RRM1, CDK5, HNRNPA2B1, EIF4G1, HNRNPDL, HNRNPC
